Transcription factor: ZNF28 (zinc finger protein 28)
Species: Homo sapiens
Database: ChEA3 tissue library, other lower GI
Content: genes co-expressed with the factor in samples of this tissue

Co-expressed genes (300):
RBM12B, EPB41L5, CREB1, WDR89, UHRF2, TMF1, PEX1, CCSAP, FAM149B1, ZNF845, ZNF140, ALG10B, PGGT1B, MOB1A, MFAP3, HYCC2, ZNF17, ZNF256, UBE3A, ZNF736, DENND6A, RPRD1A, ZNF322, DNAJB14, ZNF780B,
CSNK1A1, ZNF75D, PUS7L, HNRNPU, PFN1P2, ZBTB44, CTD-2331H12.8, RMDN2, ZNF441, GPATCH2L, ZNF417, EIF2AK3, RNF14, ROCK1, ZNF12, KANSL1L, ATOSA, TAOK1, PAXBP1, SHLD2, ANKRD20A19P, ZBTB1, WRN, INO80D, MIER3,
DPY19L4, PPP6R3, TMEM260, ARHGAP42, API5, STXBP5, MTAP, RAB11FIP2, RPS6KB1, MORC3, RC3H2, ATF2, RGPD6, ZNF808, SMG1P2, ZNF782, ZDHHC20, ZNF700, FBXW11, LTN1, GABPA, MCM9, ZNF41, ZNF780A, ZNF564,
GRPEL2, AMD1, RP5-1021I20.4, CH17-64J14.4, ZNF721, RICTOR, BRAF, MKLN1, RP11-1023L17.1, SMAD4, NAB1, NPM1P37, RANBP2, AASDHPPT, RMP64, ZNF468, PGM3, ANGEL2, ATAD2B, BRWD3, MED13, SNX13, EFCAB13, PIAS2, ZNF33A,
TTBK2, ZNF841, RASGRP1, TASOR, STXBP4, SMURF2, SNX14, ZNF525, RASA1, CBR4, UBA6, BCLAF3, ARIH1, ANKRD6, ZBTB11, STRN, MAP3K1, PTAR1, VPS54, PIK3C3, ZNF549, ZMYM2, HAUS6, RNF217, MON2,
NHLRC2, ZNF484, ZNF816, ANKRD18EP, TAF1A, MARCHF7, SPTLC1, RELCH, ZNF180, LATS1, CAPN7, OPA1, AGPS, MAP3K2, ZNF638, ZNF141, TLCD4-RWDD3, ANKEF1, IFT70A, ATXN7, MAP4K3, RLF, OBI1, TAB3, RBM26,
AP5M1, TENT2, XPO4, ZFP62, ZNF614, ZNF137P, B4GALT6, C21orf91, ZNF107, BRWD1, RC3H1, ZNF654, ATP5F1AP10, CLOCK, ZBTB41, CHML, NUFIP2, CHUK, TRAPPC8, LL22NC03-80A10.6, MOSMO, MBTD1, PTPN4, RIC1, NSD3,
SLC35A5, LEMD3, DCUN1D1, EPS15, SNX16, PIGN, ZNF420, GGNBP1, TRPM7, YTHDC2, LMBR1, STAG2, KLRA1P, HACE1, TRIM33, USP33, ZFP28, PTEN, GNAI3, MIS12, USP31, CEP192, RORA, ZNF33B, ZNF211,
G2E3, ZNF823, AGK, ZNF702P, CHD1, UBR3, MFN1, NCBP1, TAF1, LNPEP, SLC25A24, ITFG1, PTBP3, ZNF761, PHC3, IPO11, PPIP5K2, CNOT6L, POT1, MAP4K5, ZNF493, SP3, ZNF699, PDS5A, RNF138,
PCF11, DIS3, PARP8, SUCLA2, PPM1A, XX-CR54.1, FHIP2A, ARK2N, PDE6C, ZNRF2, ZNF254, TMEM167A, FBXO30, RBM27, HTRA4, NPAP1, RP11-271K11.5, BROX, ZDHHC21, B4GALNT2, SMCHD1, TMEM168, RP11-9J18.1, LRIG2, AEBP2,
ZC3H11A, SYNJ2BP, ZNF181, C9orf72, ZNF112, SNX18P3, PCMTD1, CASD1, NFAT5, STX6, ZNF571, AKAP11, IBTK, LARP4, SMARCAD1, VCPIP1, TRIM23, PTPRG, MATR3, SPAG9, ZNF776, FBXL3, NPIPB9, NCKAP1, ERI1,
ERCC8, ZNF207, ZNF224, ZNF644, RBAK, SLC35F5, CEPT1, PIK3C2A, FBXO3, ITCH, POLR2B, CHIC1, LCOR, ZFX, WDR36, USP37, WASHC4, KLHL9, RNF2, WDR7, NUP58, NUP133, ZNF24, ADCY10P1, ZNF678
